MOK
Homo sapiens, Harmonizome dataset Kinase Library Serine Threonine Kinome Atlas

MOK protein kinase. This gene belongs to the MAP kinase superfamily. The gene was found to be regulated by caudal type transcription factor 2 (Cdx2) protein. The encoded protein, which is localized to epithelial cells in the intestinal crypt, may play a role in growth arrest and differentiation of cells of upper crypt and lower villus regions. Multiple alternatively spliced transcript variants encoding different isoforms have been observed for this gene. [provided by RefSeq, Dec 2012] (NCBI Entrez Gene Database, 5891)

Set type: kinase
Association: substrate-kinase associations from high-thorughput phosphoproteomics data
Measurement: protein phosphorylation by PSPA

Genes (100):
RABGAP1L PPP1R1C PPP1R1B ATXN2 MICALL2 SYNPO2L NCF4 CRTC1 ZZEF1 DNM3 COL4A2 PPP1R1A EPC1 PROB1 MKI67 TRA2A TRA2B BIRC6 SCAF1 VRK3 TTN SLBP CBARP RIPOR1 BOP1
SRSF2 NHSL1 NFATC3 GON7 CEP131 CASKIN1 HIVEP2 PALLD TEP1 GTF2I PAN3 CREBZF FLJ22184 ZNF777 PCLO PHRF1 TANC2 DDX49 GIGYF2 VIRMA INO80C ARHGAP9 FAM178B PLEKHA4 SUDS3
OIP5 CHERP LMOD2 ZNF219 ATAD2 ENOX1 ENOX2 ZFPL1 PAGR1 SRRM1 ARHGAP23 NFATC4 PCM1 CRACD PPP1R13L TRIM3 TRIM2 FANCE MTX1 CARMIL2 RASL11A TICRR ZFP91 FBXO46 SCAF11
PEG10 KIF1C METTL14 CTAG2 NOCT SHKBP1 FBRS NUMA1 ANK1 MAP2K1 CDK13 ASCL2 RBM8A INPP5E SPTBN1 MORC2 CCDC9 CASS4 DLG5 NAPRT ARL6IP6 SOBP UBR5 TGM1 SPEN
